Transcription factor: ZIM2 (zinc finger imprinted 2)
Species: Homo sapiens
Database: ChEA3 tissue library, endocrine glands
Content: genes co-expressed with the factor in samples of this tissue

Co-expressed genes (300):
GS1-309P15.4, PCDH15, PPM1E, PLPPR1, SHCBP1L, TM4SF20, ASB4, RALYL, SLC12A1, RP11-730G20.2, HMGB1P30, RPL29P7, PTS, TSEN2, VSNL1, RPL17P41, RPL17P19, HNRNPA1P23, RP5-854E16.2, ATRNL1, AC015977.5, EXTL2, RPL27AP8, COX20P2, HMGB1P45,
PRH1, RMDN2, TRMT112P3, HINT1P1, RAB9B, TMEM41A, CLRN1, CASTOR1, NEMF, MAP2K4P1, DNAJC19P9, RP11-549A6.1, PON2, FAM222A, RPL7P30, BST2, MCCC1, RP11-484D2.3, RP11-195C7.2, TMEM186, HSPD1P3, CREM, RP11-28P17.3, MAT1A, RPL34P23,
RP11-227H15.7, RPL12P39, HSPD1P8, RPS4XP4, ELL3, ZP1, RPL21P67, AC093107.7, HIBCH, RP11-173A6.2, GSTA4, ST13P11, MASP1, TGFBR3, RP11-501C14.9, CIDEB, DLK1, RP11-851M3.1, DLGAP1, NDUFB5P1, EPHX2, GAPDHP28, SELENOS, FGF12, ECI2,
RP5-1057J7.1, GLRXP3, DAQB-143M3.10, GAPDHP74, SCN1A, NR0B2, HOXD3, RPL21P111, RP11-306I1.1, A4GNT, RP11-165N19.2, RP11-159H22.1, ATP5PDP1, AC094019.4, SYTL2, LDAH, CTA-242H14.1, RPS3AP53, AC013399.3, CYB5B, GATA6, METTL9, MTND5P23, LUZP2, PPIAP14,
CD83, RP11-64K12.1, TPT1P10, RP11-271C24.3, ATP1B3P1, RP11-29O6.2, RP13-235E23.1, POLD2P1, RP11-708H21.1, RPL21P9, NIPSNAP3B, C1orf53, MTND1P22, CTD-2213F21.1, RPL23AP11, RPL21P106, ERG28, CTD-3107M8.2, RPL35AP31, RP11-591L14.1, AC024082.3, HNRNPA1P61, GCHFR, RPL7AP71, PRH1-PRR4,
CTA-714B7.4, TAF1L, MC2R, RP11-632C17__A.1, RP13-580B18.1, RP3-405J10.2, RP6-218J18.2, RPS7P8, FKBP9P1, RDX, CHCHD3P3, AP000721.4, SPATC1L, RPS26P47, MTND5P17, HMGN2P11, HSD17B11, TMEM120A, IGSF5, OSTCP4, SIGLEC11, GAPDHP59, UBL5P2, PHB1P11, PTPMT1,
FDX1, RPS4XP20, ASB13, UQCRC2P1, C9, EEF1A1P21, RP11-731J8.1, GPR171, TMEM97, CCN3, IDH1, TPT1P12, RPL21P3, NDUFB4P3, RPL30P13, STIMATE-MUSTN1, RPL23AP44, CHCHD2P3, RP11-532L16.1, WDR82P1, TMPRSS11B, RP11-22B10.3, FBXL7, GTF2F2P1, LA16C-349E11.1,
IL20RA, RPS26P56, RP3-347M6.2, PRDX2P2, RPL7P38, EIF4A1P2, PRELID3BP11, OR52R1, RP11-54I5.1, RP11-701B6.1, RPS5P3, NDUFB1P2, OR10R1P, ZNF423, AC098592.6, CYB5AP4, HMGB3P19, ELOCP32, BORCS8P1, RP11-925D8.1, BIRC8, AC017078.1, COX6CP7, MGARP, PIGPP3,
CTD-2530H12.5, RPL35AP19, RPS24P1, DUX4L16, MRPS21P6, RP11-65E22.2, PRELID3BP6, RP11-266I3.1, CTA-268H5.9, RPS3AP52, COMT, CTB-152G17.4, HUS1B, HEPH, RP1-13D10.5, RP11-19J5.1, RPS26P55, AC016577.1, NPM1P28, AC090602.2, RP13-225O21.5, RP11-174E22.2, RP11-93H12.3, RP11-151H2.3, ATP5MC1P6,
SUMO2P10, RP11-355K23B.1, ARHGAP42P1, TMEM237, RP11-710E1.1, CTB-180A7.8, GAPDHP69, RP11-276H19.4, RP11-750I4.2, FNTAP1, RPL27AP, HMGN2P24, EIF4A1P9, HMGN1P4, RPL31P41, CTD-3214H19.16, RARRES2P11, HNRNPA1P18, RP11-155G14.1, RP11-255I10.1, TMEM53, COX6A1P3, AC079305.5, PDE6D, AC005229.7,
AKAP7, BEX1, ZFHX4, RPL23AP46, RP11-172C16.4, MORF4L1P5, RP11-791G16.4, HTR3A, RP11-58A11.2, ACAD9, RP11-322E11.1, RPS24P6, GJD4, AC097713.5, RP11-402P6.3, RP11-402P6.4, RP11-382N13.1, RP11-543B16.2, RP11-248E9.7, RP11-114F3.2, RP11-318G8.2, RP1-253B10.1, DACH1, PTPN20CP, RPL19P18,
CTD-2555K7.1, RPS4XP15, RNF216P1, RPS3AP35, RP11-555H23.1, PLAGL1, SLC8A1, CTD-2538A21.1, NDUFA3P6, SINHCAFP1, IMMT, ADAMTS19, AC013429.5, RP11-52B19.1, AC007563.4, CBX1P2, RP11-641C17.4, FDFT1, KNOP1P4, PNMA3, HNRNPA1P52, NOXO1, RPL23AP77, RP11-32P22.1, RP11-439A17.5
